Pathway: GPCRs class B secretin like
Species: Rattus norvegicus
Database: Wikipathways, Enrichment Map gene sets
Identifier: WP378

Genes (18):
Adcyap1r1 Adgrl1 Vipr1 Adgrl4 Ghrhr Vipr2 Gipr Adgre5 Crhr1 Glp2r Adgrl2 Crhr2 Adgrl3 Calcrl Glp1r Gcgr Calcr Sctr
